Esophageal Dysplasia
Homo sapiens, Harmonizome dataset DisGeNET Gene-Disease Associations

Link: https://www.disgenet.org/browser/0/1/0/C0586354
Set type: disease
Association: gene-disease associations curated from genetic association studies
Measurement: genetic association by data aggregation from genome-wide association and other genetic association studies

Genes (12):
- EPHX1 (epoxide hydrolase 1)
- VDR (vitamin D receptor)
- SLC10A2 (solute carrier family 10 member 2)
- MTHFR (methylenetetrahydrofolate reductase)
- IL1B (interleukin 1 beta)
- CDX2 (caudal type homeobox 2)
- TP53 (tumor protein p53)
- KCNH2 (potassium voltage-gated channel subfamily H member 2)
- CXCR4 (C-X-C motif chemokine receptor 4)
- MPO (myeloperoxidase)
- ADH1B (alcohol dehydrogenase 1B (class I), beta polypeptide)
- SLC30A7 (solute carrier family 30 member 7)
